# MALE INFERTILITY

Organism: Homo sapiens
Source: Enrichr library ClinVar 2025
Set type: genes associated with a disease
Resource: https://www.ncbi.nlm.nih.gov/clinvar/

Genes (18):
- SMCHD1 (structural maintenance of chromosomes flexible hinge domain containing 1)
- PROK2 (prokineticin 2)
- SPRED1 (sprouty related EVH1 domain containing 1)
- KLK4 (kallikrein related peptidase 4)
- PTPN11 (protein tyrosine phosphatase non-receptor type 11)
- DNHD1 (dynein heavy chain domain 1)
- FANCM (FA complementation group M)
- CATSPER1 (cation channel sperm associated 1)
- HENMT1 (HEN methyltransferase 1)
- DNAH5 (dynein axonemal heavy chain 5)
- TDRD12 (tudor domain containing 12)
- NR5A1 (nuclear receptor subfamily 5 group A member 1)
- CFTR (CF transmembrane conductance regulator)
- AXDND1 (axonemal dynein light chain domain containing 1)
- DNAI1 (dynein axonemal intermediate chain 1)
- LZTR1 (leucine zipper like post translational regulator 1)
- AURKC (aurora kinase C)
- AREG (amphiregulin)
